# HP_AUTOIMMUNE_THROMBOCYTOPENIA

Organism: Homo sapiens
Source: MSigDB 2026.2.Hs, Human Phenotype Ontology

Autoimmune thrombocytopenia. The presence of thrombocytopenia in combination with detection of antiplatelet antibodies. [https://orcid.org/0000-0002-7744-1790]

Members (45):
ACP5, ADA, ARHGEF1, ARPC5, CASP10, CD81, CIITA, CTLA4, CTNNBL1, DCLRE1C, DOCK11, FAS, FASLG, FOXP3, GALC, IKZF2, IL7R, ITK, ITPR3, KDM6A, KMT2D, LAT, LRBA, MAGT1, NFKB2,
NHEJ1, NRAS, PAN2, PNP, PRKCD, RASGRP1, RFX5, RFXANK, RFXAP, SASH3, SMPD1, SOCS1, STAT1, STAT3, STAT5B, STIM1, TLR7, TOP2B, TPP2, ZAP70

Exact source: HP:0001973
